ZNF263 (part 4 of 4)
Homo sapiens, Harmonizome dataset ENCODE Transcription Factor Targets

zinc finger protein 263.  (NCBI Entrez Gene Database, 10127)

Link: http://www.ncbi.nlm.nih.gov/gene/10127
Set type: transcription factor
Association: target gene-transcription factor associations by binding of transcription factor near transcription start site of gene
Measurement: transcription factor DNA-binding by ChIP-seq

Genes, continued:
FGF8, CEP135, RSRP1, ZC2HC1A, NME1, DISC1, GALNT2, ZNF461, DNAAF11, HEMK1, VPS33B, RHOT1, PRR7, GTPBP8, SYT10, AKAP8, FREM2, CSF1, POC1B, ERMARD, TCTN3, WDR36, CFL1P1, LUC7L2, TMEM72,
CKS1B, CCDC24, WNT5A, APCDD1, ZNF576, VTN, ARHGAP10, WDR54, BORA, GPR173, ALDH7A1, EPN1, EIF1AD, RAB5IF, GCGR, ATRAID, TMED7-TICAM2, NPHP3, FEM1A, CWF19L2, KCNN2, NPR1, PSMG1, CMIP, ARF4,
ZP3, GPR149, NR2F1, ATP7B, CALM3, ATP5IF1, WDR83OS, NIPSNAP2, KAZALD1, MAML3, GET1, LSR, TOMM34, MIR145, UNC79, RNF38, MYNN, TTLL7, DCAF6, TOR1AIP1, RPS15A, OPN3, LINC02897, POLD1, BLNK,
RAD51L3-RFFL, FAM78B, MIR3190, MED19, NDUFS5, ABCB6, CRYZL1, STXBP3, TOX, ADRA2B, CSNK2A2, SETDB2, HIPK3, VAMP1, ADAMTS5, MIR1231, INTS15, MIR93, FGF12, KRTAP10-4, PAAF1, SESN2, HR, CITED2, POLR3G,
SLC16A3, PRPF38A, SGMS1, KRT19, ACOT8, CDO1, ZBTB5, TRIP10, POC5, DPYSL5, SLC5A6, GPR20, MIR429, FYCO1, ZNF280B, PTGER2, KCTD10, USP28, TYW5, ABCC4, ANAPC1, DUSP19, RIC3, SPTB, EDRF1,
IL22RA2, IFRD2, TIGD6, PCDHGA11, KCNC1, HEXIM2, IFT56, UBR2, TRIM56, SEMA6D, LAMTOR5, ARSK, MRPL58, EMC8, ZBTB8B, CRYAB, CCDC134, KAT6A, ZCCHC2, PSEN2, U2AF1L4, FDXACB1, RBM43, H4C5, INPP5B,
LIN7A, LOC100130417, CARTPT, KCNIP2, MND1, CENPN, SEMA4F, DPM3, CTC1, PLEKHA6, VIM, POLR2H, ZNF570, METAP1D, SNX15, B3GALNT2, VPS41, ZNF607, LOC100130987, C11orf91, MCRIP1, CHMP1B, SART3, ZNF569, SARM1,
HECA, LAMA3, FBXO30, ATP6V0E1, CPA1, ST8SIA1, NAA38, MRPS21, CAPN7, ARAP3, COPS3, ARRDC3, FAM180B, ADORA1, BAG1, RNASEH2B, CLCN7, MIR663B, RGS10, ZSCAN22, SNHG6, FUT3, DENND1A, ALG3, C2orf15,
UBE2G1, NBPF1, LOC100506023, MAP4, TMEM185B, TMEM131, TBCB, TRNT1, RHOC, SLC2A13, USP42, TECPR1, RAB9A, PAPSS1, MVK, SMIM10L2B, TBC1D28, MOAP1, PDE4B, DRC5, CCND1, MIR1915HG, MIR339, KLHL26, SHOX,
DAGLA, HOXD11, KCTD9, RNPC3, CISH, PIGT, PSMD9, NUDT3, KDM5C, CCDC126, RNF8, DVL1, HES3, SLC2A8, RPS15, RBMS1, PCDHB19P, AAMP, ETV2, FUT7, RCHY1, LINC00160, SURF1, EFCAB13, PLAUR,
ANK3, PRR19, AGBL5, CAPRIN1, THOC7, GTPBP3, PPP1R27, COQ8B, STRADB, NCK2, GFI1B, SMARCD3, GDPD2, MIR4639, SPESP1, PCDHGA7, ARL8B, SNORD103B, SLC2A1, TFDP1, MIR210, CARF, SNAPC1, WRNIP1, INSYN1,
CHPF, AKAIN1, SMO, DLEU2, ACP3, GLRX5, RPL27A, FLJ37035, PPTC7, CDC42EP1, CEP89, NMU, TNFSF15, P4HB, MIR4739, SRSF8, YBX1, APOO, NPHP4, ZNF641, PKP4, CCT6B, MIR4634, SCRT1, DDX27,
POLR3D, GLI3, DHTKD1, SNORA65, KIF1B, MIR196A2, AFF4, PAICS, AAGAB, ZNF321P, RPS27L, NOSIP, SBK3, FAM78A, SNU13, SNRNP35, IGSF3, NOTCH2NLA, TMED1, OSBPL6, NLRX1, CIC, ZNF263, TLCD5, IRS1,
TCEA3, FAM168A, MIR4257, MIR17HG, CDC42EP2, SEC16A, BZW2, LOC284395, MKI67, COG8, CPOX, TARS1, MIF4GD, DUSP15, ZNF286A, DMTF1, B4GALNT1, EP400, HSPE1-MOB4, WIPF3, DEPDC7, BRCA2, SLC9A8, SNCAIP, MIR2861,
CLDN3, STEAP1, RASGEF1A, FRAS1, ST6GAL2, NAA30, KCNS2, SEPTIN7P2, LSS, RUSC1-AS1, ANLN, NQO2, SCAMP4, MIX23, SOD2, SCYL3, PDE1B, SNRPA1, RMC1, SMIM13, USP16, ARL2, TAB1, BCAN, WARS1,
CPLANE1, DDX59, ARL6IP6, FNBP1, GPER1, GMPR2, TBX3, SLC30A6, ADAM22, CHST7, CHGA, KCNK5, DYNLL1, OXSR1, NDFIP1, CASP8, HMGCLL1, KPNA3, MEX3C, CRY1, CCNI2, BTRC, TMEM18, HSP90B1, STX10,
GKAP1, LOC648987, CHRDL1, NME2, EFHC1, SESN1, LDB2, NKX6-1, OCLN, C1RL-AS1, CREM, SFSWAP, MBD5, HNRNPAB, KIF4A, CCNJ, HCAR1, TMED7, LASP1, PCDH1, QTRT1, SNX24, VDAC1, FOSL2, CRB2,
BASP1-AS1, PAG1, ARFGEF2, NUBP2, SNX21, S100A1, DNAJB2, TTC3, ATP5MK, ALOX15, GPC3, REEP5, KCNH2, MIR3127, TMEM119, IRAK1, C9orf43, PIK3AP1, PIEZO2, SIRPB1, BCL9L, TDRD7, PRDX5, PRDM15, TBC1D12,
TEX264, ARTN, MDH1B, HCRT, TPRG1L, NDUFB10, FAM174C, ZYG11B, RAB3IP, CSRNP2, NIPAL4, PIP4K2A, BAIAP2, HDIP1, COPA, GABRB3, CFAP73, BACH2, RAPH1, C1QC, TAS1R1, NOL9, RAF1, LRWD1, INSYN2A,
SPEG, NANS, PHAX, CAMK2G, TTLL12, RNPEP, PPIL3, CPSF3, GJA1, FLNB, AUTS2, GMNN, FAM86EP, IL12A, PRPF40A, NADK, CISD3, NHLRC2, KCNJ6, VANGL1, ACAT1, FLJ40194, SCYL1, MRPL35, MYH16,
BSPH1, MIB2, MEMO1, IDH3A, NCAPD3, PSTK, TMEM132A, MRPL23, CHD1L, TNFRSF10B, ATP5PD, ZNF837, SELENON, PDZD11, CBLL2, FECH, RPS9, OXER1, LRR1, NTF3, BCAR1, YEATS4, CRYBB2P1, MIR449C, RNF150,
TBC1D22A, RNF43, MYO1G, NRG1, S100PBP, SLC20A1, TIPARP-AS1, UFSP1, FOXP2, LOC145783, NOXA1, TP53INP2, GRIA3, WDR4, ZNHIT2, UBE2Q2, CDH7, BACE2, ZNF326, LMX1B, PORCN, TPP2, TPRN, PRKAR2B, GTF2H2C_2,
DYRK3, DIS3, ADAMTS19, LOC642846, RNF135, RPL17, RTL8A, TARDBP, MRPL28, RER1, RPH3AL, B3GAT2, MIR9-2HG, BORCS7-ASMT, NSD3, MICAL2, UCN, TSC22D4, CTTN, CLIP1, HNRNPU, MAPK11, CNST, ECSCR, UTP11,
CPNE4, UBE2B, POU3F1, INCENP, RECQL, TICRR, RPL19, MIR1204, TRAF4, KMT5C, RGS9, SHPK, POLD3, HCFC2, NR1H3, FGF14, SETDB1, MAP2K7, ANKIB1, MROH8, TOP1MT, SPEN-AS1, RANBP1, MRPL44, MIR4532,
FADS1, BRIP1, CYS1, USP5, NTMT1, SOX12, DPYSL2, DPY19L2, PTPRF, FOXC1, GPM6A, PVT1, FBXW5, EIF4A2, SCGN, ATP8A2, HMG20A, EXT1, ZNF3, PLEC, KAZN, ZNF696, PARP9, CARMIL1, NSG1,
SNORA48, HSBP1L1, SEPTIN6, GP1BB, ZNF234, SRA1, ZNF280D, FOS, MIR2276, ZNF449, TRIM62, LINC00173, CST1, C1orf115, SMAD6, ITGB1, EPB41L2, ADARB2, SPIN4, RPS6KL1, SUGT1, ACY1, HES7, PRKAA1, BKGD,
BCAS3, ECI2, OIP5, NSL1, PPP1R9B, TRIM25, ALPL, ETS2, RND1, BORCS6, EIF4G3, DCC, TNS2, IGFLR1, CA5B, RASSF9, SUGCT, HBP1, MRNIP, SEPTIN4, HLCS, TMEM63A, MT2A, BMP2, PAXBP1,
TRABD2A, HSD17B10, COQ6, JMJD4, SLFN5, H1-4, IRS4, LDLR, EBF2, CEP170, YWHAQ, USP15, ACBD5, CDHR2, ASH1L, KIT, ZNF236, C20orf141, RBM24, UBE2L6, GRAMD1A, BAHCC1, GNG4, AKAP13, FKBP8,
ANAPC5, MAPKAPK2, SNORD86, CORO1C, LOC100507557, SMG5, CDK18, DENND2C, ANKRD18B, ZNF286B, CBLN1, MRPS26, TMCC1, ATP1B1, RPLP1, CLK1, TRAF5, NEFH, ATF1, ZHX1, DYNLT1, JMJD8, GALNT13, NCMAP, STRADA,
ARHGAP26, RBM15B, PABPN1, SNORA17A, LAMTOR4, LUZP4, TPK1, CRABP2, TPM1, PLK2, NCAM1, MFAP1, H2AJ, SF3A2, EVC2, MUC1, ZDHHC22, SYNDIG1L, ARMCX5-GPRASP2, HOTTIP, C1RL, NDUFC1, ARIH1, CAP1, ACP6,
ENKUR, TBC1D7, OTUB1, CCDC85A, HSCB, LRP11, MPC1, PAK2, MIR4252, GBX2, RPS27, KLHL3, ANKRD13B, THSD7A, B4GALT3, FKBP14, ARHGAP5, PILRB, NOTUM, ASB1, RILP, SLC37A3, MRC2, NUDCD1, COA8,
PLCH1, CFD, ARID3B, MVB12B, LINC00575, ICAM5, ST6GALNAC6, SAE1, TRAPPC8, INKA1, MYLIP, HSD17B12, ESM1, GBE1, DLG2, LOC256880, TMPO, SEMA4C, ZNF623, CEBPA, SH3YL1, FBXO21, BICDL1, CHORDC1, LINC01465,
LRRC42, HGFAC, FLRT2, H1-8, STPG1, PHGR1, PIK3IP1, AGPAT3, GRHL3, ABCB4, SH3GL2, SLC2A4RG, POLR2A, CASP3, AP4E1, STYX, PAX7, FRMD6-AS1, SERP1, TFAP2A, ELOVL6, GSS, TMC6, SLAIN1, VSIG10L,
RNF130, IST1, STARD3NL, SYT11, CORO2A, FES, CLCN3, KRT17, H19, TCEA1, SLC37A4, TMEM128, UQCC4, SOBP, TM9SF2, PTAR1, POLR3K, CLEC2L, ELP2, SIKE1, SFMBT1, FADD, SERBP1, ZNRF2P1, UNC80,
CTBP2, CNOT11, AKR1A1, LRP5, TFB1M, IFI35, NACC1, TICAM1, TMEM259, RPL26, SLC25A21, RUMY4, ATG16L1, RPS26, IFNAR2, EMP1, PKNOX2, TRIM21, DNAJC19, DUSP14, HGS, QRFPR, MIR4309, ZSCAN25, MAGI1,
RBM48, LIG3, ADAMTS16, XRCC2, DOK4, AFTPH, MIR4691, CDIPT, RNGTT, ADAT3, ZNF207, RCC2, PFN1, PTPRH, IRGC, ZFAND2A, ATR, ASPM, PEX1, MED24, SUPT3H, MDP1, EGFR, CEACAM4, ATAD2B,
TBCK, SNCG, TMEM11, DDB2, STRBP, LPCAT4, RHPN1-AS1, NCOA5, PPP2R2D, JAKMIP3, ACOT7, WDR44, MIR3620, HNRNPA3, CDX2, GPR101, OSR1, TNFRSF1A, ZNF710, DIXDC1, TNFRSF13C, CCDC6, CNRIP1, ARPC5L, SRSF12,
GPAT4, RASAL1, IRX3, FZD5, FHL1, TTC13, APOBEC3F, ARHGEF25, FAM43B, IVNS1ABP, TSHR, FNDC8, RPL36A-HNRNPH2, TEX14, PDZRN4, HNRNPUL2-BSCL2, ARV1, LOC100134368, ZNF410, MYO5A, LMCD1, SIX1, PALM3, QTMAN, RNU4ATAC,
MIR4520-1, TDP2, TRIO, MEPCE, STAU2, PRRT4, CCDC51, PPP4R4, SLC25A29, HINT1, STARD4, NCOA4, ACAD11, PRKRA, CCDC92, GTF3C4, OSCP1, NIPAL2, EXOC7, MBTPS1, ARHGAP29, ZNF765, MBNL1, TBL2, HOXA11,
G6PC3, NCAPG, COA4, CCM2, MIR3689F, VTRNA1-3, PTPN11, SMC1A, SH2D3A, ATP2A1, HDHD3, MDK, MIR3936HG, SEPTIN8, C5orf52, ANTXR2, TAF1B, MIR3125, BAG3, TMCC2, NVL, FHIP1A, IQCH, ANKHD1, UCKL1,
NFKB1, RPL29, MCM6, TTC7A, XXYLT1, MTARC2, ZSCAN21, PIGP, LOC100132111, LMAN2, TXNDC11, ADGRB2, RBM22, DLX1, HSD17B4, SEPTIN11, HIRA, ARHGDIA, SLC1A2, RAP2B, SLCO3A1, PLEKHG3, PPIL6, GDNF, TMEM191B,
DRG2, CSNK1G1, FAM222A, PSMA5, TSPAN12, DYNLL2, ST8SIA4, DCUN1D3, TACC1, TMEM191A, ITIH4, TRIM11, FBXO7, TRIM16, CHCHD1, MAVS, RASGEF1B, GGH, TSFM, SLC29A3, LOC100270746, PCGF6, CACNA1G, SELENOH, SEC24A,
STAC2, PAGR1, DIABLO, ARL15, CEND1, NIM1K, MAGEC1, DAPK1, GPN2, CAVIN1, INO80D, DCAF8, RPS14, ARL16, DPY19L2P3, CD46, IRF5, LOC100506469, RFXAP, CREB5, MVP, CHRM4, FDFT1, EDEM1, PPIL4,
GRIK3, NPTX2, ERCC8, KPNA2, LMLN, DCAF12, SPSB3, JAZF1, PRDM8, MIEN1, ACBD6, UTP4, TMEM52, NRIP3, CENPV, ZNF107, EXOSC1, FAS, FBXL2, HOXD1, OCIAD1, C1orf21, ECE2, PPP2R5B, PPP1R15A,
RSF1, COG1, RALGDS, LOC100379224, MBD3, AP2S1, RGMB, MFNG, KRCC1, ACTN4, ZNF444, IGF1R, TMEM60, AMZ2P1, POP7, LYPD6, TMEM120A, MRPL48, POU2F1, PTK2, POPDC1, RAX2, ARID4A, COMMD7, PLCG1,
ISG15, NDUFB11, DEPDC4, PRMT6, CCDC15, TLNRD1, ANKHD1-EIF4EBP3, SLC35C1, SMIM10, ESPNP, SLCO2A1, MACF1, SPRY3, TMEM69, SNORD77, C22orf39, DOCK5, POM121L2, PLPP6, JPH1, C2CD2L, MFSD1, BLTP2, WNK2, LRRC3B,
ICA1, CKLF, TOR3A, LOC389247, NSMCE2, IER2, ABCA17P, PFDN5, ANKRD13C, CEP95, TBC1D32, TMEM233, PRMT8, SLK, MSH6, MIR3202-2, UQCR10, DNAAF2, CEP97, COL8A1, PRDM16, SLC50A1, LTBP1, SLC22A5, GPRC5C,
GZMM, LOC344967, SUZ12, SMC4, SPTBN5, PAX6-AS1, CCDC83, MAN1B1, TMCC3, FAM234A, CRLF1, ZKSCAN8, MFSD12, SNORA13, SPATA7, PRELID2, PPP1CC, ZC4H2, LHFPL6, ANGPTL7, KIF9, RIMKLB, SOX4, MORF4L2, TBC1D30,
SCRN1, WDR7, NFKBIA, SNRNP25, BBX, BEST4, SEMA4B, ESD, COQ2, MIR4530, DDHD2, ZNF496, RUNDC3A, ANKRD36BP2, NRGN, LMTK2, RNF103, ACYP2, SUGT1P3, AFG3L2, MIR4258, ZCCHC9, MYO9B, PAPOLA, PLCE1,
AMOT, EFCAB7, C2orf76, COPS2, SOCS2, CHMP6, PGGT1B, GK5, TTF1, HCFC1R1, HNRNPA1, PRELP, YBEY, ACTR1B, FGFRL1, DPM1, TRIM4, MESP1, COPS7B, CYTH2, TRMT44, H3-3B, ARMC10, OR56A4, APOA1,
H2AZ1, SC5D, HPSE, LOC647323, ZNRD2, H4C8, PCNT, STAT2, MRPL42, PHOSPHO1, MYO7A, DDX54, ANP32E, TPBG, TMEM231, PPP1R1A, SAMD14, HARS1, GTF2F2, CSNK1G2-AS1, IMMT, IREB2, TGFA, PMF1, RPL10,
KIRREL1, MDM4, PNMA8A, SEMA3A, ITPK1, SFRP5, PFKM, GNRHR2, PURA, VOPP1, WDR6, STXBP2, LY6E, CHRNA2, PLXNA4, BTG3, HOXA7, PPM1E, RPL21, ATP5MF-PTCD1, MYCBP, ORC3, LONP2, TMED4, SAP18,
TELO2, PCGF2, VHL, MYD88, MTFR2, HHIPL2, ZNF488, LRIG2, ST8SIA2, FBXO17, IGSF8, TOMM40L, UPK2, NDUFAF6, S100A3, MIR4710, STX18, MDGA1, CPEB1, TM6SF1, SMAD2, SMURF2, RUVBL1, BRWD1-AS1, MEGF8,
WDR62, EIF1AX, CLSTN1, TFAP4, ADAMTS6, PRPF31, MLLT11, ATPAF1, MLH1, TYMSOS, RAB9B, LETM1, TATDN3, MIR933, MESD, ZNF219, NUMB, KIF18B, DNPH1, PRR13, SPHK1, TCERG1, H2BC26, ZNF503-AS1, DFFB,
HOXB3, CMAS, SNAP47, ABCG2, MRPL24, CYB5D2, CT62, ZNF76, DDX19B, ZCCHC3, FBXO9, SOWAHC, SYF2, OLA1, WDR35, LAMA1, KMT5B, MIR24-2, TBC1D8, ATG2B, ETV3, IPO13, ADARB1, SIRPA, ZSWIM5,
PIH1D1, CEACAM6, UBE2G2, NMT2, SLC12A5, TMBIM1, ASS1, COL1A2, TACO1, DR1, PHF19, SKA3, UQCRH, SLC35G6, ELMO3, ADCY3, AEBP2, TERF1, MIR1307, LOC100129620, AHCYL1, MEIS2, EIF4E, LRRC47, DNAJC25-GNG10,
SLC4A11, SON, KLC2, CHD1, SPPL2A, CREBL2, CHD4, JAK2, NUDT19, MCM3AP, HOXA10-HOXA9, CLCN6, ALS2CL, LOC100507053, IDH1, PRPF18, NAP1L1, CENPE, ZNF529, COL12A1, HSD3B7, GM2A, NUP205, VLDLR, ABHD14A,
ZNF846, PPA1, UBL5, MAF1, CAV1, ARFGEF3, UTP18, SSH2, SREK1IP1, TOP3B, RAB2B, HK2, SPG21, POFUT1, NCBP2, UNC13D, HMGXB3, TMEM62, PRPF4, STMP1, GMCL1, MYC, GEMIN8P4, NCBP3, TP53I13,
SYDE1, BIRC6, CLN6, SANBR, FBXL16, KIAA0825, CRK, SF3B6, ATP8A1, EML4, NPM2, LOC100507217, ANKRD44, SPTAN1, ZNF217, KDM2B, FARP1, LDB3, RNF144B, ENTPD4, SNORA71A, TIAL1, KIAA1549, PLD2, ACAD10,
ZNF768, CAD, LOC284023, POGK, LYSET, ART1, RSPH9, AP2A1, EIF3B, MREG, RAB13, GALNT11, NR2C2AP, SIN3A, HDDC2, ALDH3A2, APOBEC3G, MPHOSPH10, STXBP5, GNG10, MCL1, SP2, IPO4, SMARCC1, RPS27A,
ORC4, PJA1, PPP1R14C, ADGRB3, ITPR1, HAUS8, ARL4A, CD58, CDKN2AIP, RAB35, TWF1, MIR3153, ZMYND10, WLS, NR4A2, SORCS1, MINDY1, TUBGCP4, FUT8, TMEM164, SFT2D2, SLC12A2, SPPL2B, PPP1R3E, COXFA4L2,
TAF1D, PCMTD1, DIP2C, BMP4, MAB21L1, GABPB2, ENKD1, INSIG1, MIR34A, SPDYE5, SEC31A, APPBP2, TTC21A, DNAJB8-AS1, OCA2, FLCN, SLC35F3, NOP58, PROSER1, EFS, WNT10B, PPRC1, CCDC82, DAB2IP, BUB1B,
FLT1, TTLL4, NOG, UBA1, RIPOR3, HDAC9, ALS2, FSCN1, B3GNT1, WNK3, LMO1, TIGD5, SUSD2, FOXP3, MIR3665, CDK8, SUMF1, SPI1, DNAH14, MAD1L1, MCM10, TENT2, SCUBE1, PRADC1, WDR20,
SRRM3, E2F4, SMC5, PROS1, NDUFB1, LOC645166, SYTL1, THAP7, UBE2A, SH3PXD2B, CLCNKB, PBX1, IGHMBP2, ISM1, PREB, PSTPIP2, GEMIN8, KRIT1, HRCT1, USP36, CLEC16A, PLK4, HINFP, GATAD1, STIMATE,
NRM, SNTA1, GATC, MIR106B, PTGR1, LMBR1, METTL9, PARM1, LOC100294362, PRNP, MIR3199-1, NPFF, CDCA7, TPM4, SSR3, MIR4686, POLB, SNHG7, KLF4, ST6GALNAC2, ZNF382, IFT80, MANEAL, TAF1, VCF1,
SNORA11B, KPNB1, SLC25A20, S100A13, ZW10, SNORD50B, PRLHR, PKD2, BOK-AS1, TRIP4, PDP2, NIPA1, SLC11A2, CCDC43, MIR4522, FZD8, HEATR6, NOL4L, KCNJ4, GGN, MPHOSPH8, FKBP1A-SDCBP2, ENTREP1, PNPLA6, NCOR1,
PCMTD2, SMPDL3A, MBLAC1, SDHAF4, FANCF, AGRN, PDIA5, DYRK1A, SENP5, MAGOH, KCNC4, PTK2B, LHFPL3, MIRLET7BHG, PPP1R15B, PCYOX1, GFUS, TPX2, USP39, MIR718, CARD6, ATP6V0A2, GALP, GOLGA4, LOC100507501,
MYBL1, SLC39A14, PSME3, CLTB, VTRNA1-1, ZFAND6, ARB2A, ZRANB3, FAM199X, GLB1, TLE1, FBXW4, SH2D6, CYP20A1, GGCX, F3, NDUFS7, MIR320A, CHST15, ACADM, SRGAP1, SUPV3L1, RIMKLA, SYN1, MSRB1,
CCDC174, AHI1, DHX33, EPS15, SAP30L, ZNF284, PRRT2, MIR1181, BARX2, DHFR, ABHD18, USP25, MIR4519, DOCK8, CAND1, PSG1, MIR27B, FBXL7, ZC3H18, STON1, HNRNPUL1, BDKRB2, INPP1, AZI2, FBXO11,
HBEGF, ACOT13, PPP1R12B, DENND10, MAB21L4, MOXD1, ANAPC13, TMX2-CTNND1, MIR4526, BTN3A2, PNKD, NYAP1, ENPP1, POLRMT, TMEM229B, SEC62, ELOVL5, GNAI3, CDC73, ZNF83, EFNA2, SASH1, MLC1, LOC148709, KIRREL3-AS3,
RRP8, ALG2, RHBDL1, LINC03042, ACE, USP38, PAMR1, KCNH1, CYRIB, TLX3, CCDC57, SLC45A3, UFL1, RBM7, CRIM1, GRAMD2A, OGDH, AP1G1, RPRML, C2CD5, PARP12, HERC5, HS2ST1, GTF3C2, GREB1,
NAA16, CCNI, ZDHHC8BP, S100A2, MRPL27, FSTL5, KBTBD4, SDK1, DDRGK1, RPS10, PPP4R1L, MRPL30, MGST2, MIR4741, ABCA3, INHBB, ALG12, RAB14, NR2E1, SLC1A1, DAB2, VPS26A, NAMPT, POU6F1, MAPKBP1,
LRRTM3, SLC41A1, MIRLET7A3, TCEAL9, SPNS1, GNA13, ANG, C22orf23, TDRD10, PTGR2, CNTD1, TSPAN5, ARHGEF17, ARHGAP5-AS1, MAST4, PPP3R1, MAPKAPK3, UROS, PSMC1, AFDN-DT, LINC00526, SAMD12-AS1, FLJ30679, KL, EBP,
TRIM3, CELF1, TBX2, SEMA3C, EEF1AKMT1, PCSK7, TMEFF2, MIEF1, AGPAT1, OSGIN2, YWHAH-AS1, MAN2C1, LYRM1, ELOVL4, ZNF879, RAD52, TAF15, NEU3, NEBL, CYP24A1, DKFZP434A062, S1PR5, MCM3, MIR3158-2, TOP2B,
FOXF1, ZBTB10, RGPD8, MIR4733, AMIGO2, MRPL33, ERO1A, CENPO, BCCIP, PSME2, NEUROG1, TPT1, C1GALT1, CCDC112, PCCB, NFKB2, HSPB1, FGFR4, RNF220, CABLES2, TGDS, BTBD2, LYN, BCAS4, TMC4,
FUT4, PMP22, CYP26A1, CBY1, COL8A2, CDKN1A, SLC39A6, MTFR1, KCNF1, USP9X, STK11, ELL2, KBTBD3, COLCA1, ZBED3, ZNF596, FASTKD5, CELF3, ERAL1, DMRTA1, EOLA2, LEPR, DEGS2, RNF34, ERG28,
MTMR7, ADRA1B, ZNF282, TUT1, ZNF32, MANBA, DISP1, KCTD15, KIF5B, PLK1, IDS, SUOX, TBC1D1, NOP53, MIR4795, INTS2, ZWINT, RASAL2, MEGF11, UBC, NOX5, RAB11A, ZBTB21, PABPC1, CIMAP1C,
HDAC4, CAPRIN2, DEGS1, CKAP4, SNORD2, NOL8, CERKL, MIR3175, DBF4B, DPY19L4, TRIM24, MNMIP1, RALBP1, MPND, NTN4, DCUN1D2, HOXD13, CARD10, MIR3615, MATR3, CFAP263, FOXD3, KLHDC1, PLEKHF1, PPAN,
NDST2, TRMU, HMGCS2, ESYT2, RELT, CAP2, PGF, ZNF800, ILKAP, MYEOV, ITPRIP, HSF1, NUP153, UPF2, ZNF581, IDUA, TMEM190, LRIG3, SNORD58B, RPL41, RUMY2, PSRC1, MRPL52, TNPO3, TRMT10C,
SLC27A3, CC2D2B, PSG4, BTN2A1, RPIA, IGDCC4, HMGB2, ZNF266, HTRA2, ZBTB7B, GPR35, TMEM219, CACTIN, KDELR1, SNRNP48, RNF207, APLP1, LCORL, SLC25A28, ZNF813, MIR618, ATP1A1-AS1, REEP2, TMEM196, KIF5A,
KATNBL1, MIR2277, SMG6, MYO10, RHOT2, VIRMA, MMAA, NFKBID, C1orf159, METTL26, ZNF160, FAM114A2, PLA2G6, LOC100132215, EPS8, SDSL, MIR497HG, SYNM, VPS45, GNAQ, LOC374443, ARHGAP8, MIR3910-2, MIR4665, SEC24B-AS1,
CRADD, DNLZ, ZBED4, IARS1, ERCC6L, SPIRE2, DSC3, CFAP52, DLL1, RAD51C, RAMAC, SOCS3, TRPC7, XPC, CLTCL1, LOC643339, SSPOP, USP46, RALB, MIR3652, PRKAA2, THAP9, TANC1, SEC63, ENTPD8,
MCM4, SCO2, YTHDF1, TOX3, AATF, NOL12, JADE1, RHEBL1, SLIT1, DDX41, DAPK3, KLHDC3, ADAM17, TSC2, GALT, MIR4784, INTS3, CCT7, RPL23, PDGFA, LOC284412, SPTBN4, ITGB1BP1, POLQ, RAD50,
CASTOR3P, CALU, C17orf75, FASTKD4, SYCE2, SLC6A6, CFAP184, SLFN12, HOXA1, TIFA, MAMLD1, HAGHL, NPC1, ST3GAL5, NUDT6, C8orf74, ARHGEF16, MAP3K6, ATP11A, SCUBE3, SLC25A10, HSP90AB1, RCSD1, RPUSD3, AIF1L,
HECTD1, ZNF638, LOC728613, FHOD3, NBEAL2, ZSCAN29, ATAD1, PDK1, PCGF1, LRRC28, MOSPD1, COL4A5, RNF24, ANKRD12, NOP16, MPI, PRSS23, CETN2, COG3, USP22, OST4, H6PD, MPLKIP, PDE3A, SRSF9,
ABI1, VDR, ASMTL-AS1, LOXL4, UMODL1-AS1, OR56A5, SRF, KCTD2, ZNF689, METTL21A, SNORD55, MIR3908, TMEM158, MIR200C, ETFDH, SCAND1, ZNF774, MYO7B, GADD45B, TCTA, AKIP1, SNRPF, WBP4, MAEA, TSLIG3C,
JUN, DBN1, CDC34, LANCL2, CFAP43, NOB1, JMY, APOL2, EIPR1, TMEM82, PEX2, RBM33, SPDEF, CIB1, CDC42BPA, ENTREP3, RAB3C, MSI2, ASB6, CALM2, URB1, YTHDC2, ZNF708, ABRACL, P3H3,
HLA-L, PYGB, RLF, BLOC1S2, GLRA1, LRRC8C, ZNRF2, CNKSR3, HOXB6, SLIT2, TRAM1, SLC38A2, FAM177A1, SLC9A2, CAMK2N1, UIMC1, MIR99B, RP2, BAZ1A, NKX2-5, SNORD26, TMEM109, TIPIN, SH3GLB2, HPN,
ESCO1, DPP4, C11orf68, PIAS4, CELSR1, TRIM6, MIR3687-1, TMEM116, CRNDE, DCDC2B, AHCY, HAPLN1, BIRC7, MCTS1, GRID2, VSTM2B, CDC25B, ARHGEF3, LINC00273, GPHRB, DEXI, USP4, RUNDC1, ZNF652, SAMD11,
MTCH2, LOC646903, LEKR1, TEX19, TRIP6, HSPB2-C11orf52, PABIR1, NPLOC4, AKIRIN2, MIR212, PSMC4, SYT7, FGF1, IFIT2, RPS29, SYN2, DDX46, MAK, GLUD1, PRR5, SELENBP1, CYB5D1, CCNG2, KIN, KIF20B,
MIR3910-1, SGSH, RNF41, TTLL9, SEC23A, STX3, RLIG1, MIR1226, UBTF, PEX10, RBM42, TOMM7, KDF1, CDYL2, PLEK2, CIMIP5, DACT3, KCNA1, COX14, IL27RA, SLC9A3-OT1, HOXA3, ARHGEF26-AS1, ACSL4, IFI27L2,
TERF2IP, ATXN2, MEA1, FBLN7, SERINC4, IL17REL, WBP2, EIF2AK4, CHRNA5, APBB1, FAM170A, POU3F2, RBM4B, VBP1, CYBA, ZNF865, SGK3, AASDHPPT, KRTAP10-2, MIR4521, CHD9, ANOS1, POLK, ARIH2, APOBR,
CES5AP1, MAST1, HK3, P3H4, CEP57L1, TMEFF1, ZBTB26, DDX42, MIRLET7I, RAB33A, IFI30, PALM2AKAP2, MIR181A2HG, SCNN1A, PIP5K1A, NPRL2, TAS1R3, SLC10A3, SECISBP2, NDUFB5, SLC71A1, GNG11, CNIH4, KLHL2, CCDC85B,
SPATA8, ABTB2, SMYD5, DNAJA3, MIOS, TBC1D20, BOC, CKAP2, NPM1, LOC284837, BCLAF1, BMI1, AMMECR1L, CCDC117, SLC1A4, KRT35, COL7A1, ADGRL2, RTTN, FUCA2, NECTIN2, CARINH, HEXB, GATAD2B, DOC2A,
NPY2R, JADE3, EVA1C, H2AZ2, ZNF606, MKS1, SGPP2, EIF2AK3, MRPL39, CLASP1, H4C2, GTF2B, LONRF2, ACP1, ARID3C, HAGH, RAB40C, SMIM20, DDIT3, NHEJ1, RPL36A, ART5, STAG3L4, PGRMC1, SYNPR,
PBDC1, NEMP1, CHMP5, LRRN4CL, PDCD2L, GDPGP1, PLXNB2, NECAP2, SLC38A6, CWC27, GNAL, SYNJ1, BIRC2, OR2L13, FLT3, TFR2, TTC9C, IPPK, CCDC66, RASA1, TAF4B, ADAMTSL2, GABPA, CASTOR1, IP6K1,
TMEM41A, CPE, IQSEC3, SV2A, ABHD14B, PRODH2, PELP1, IGFBP7, ANXA4, SBF1, PAK1, ZMYM6, ABI2, BCAP31, PDCD11, SNORA61, ZNF563, WIPI2, RTL8B, SEC23B, AP5M1, ZXDC, LSM10, TUBB4A, FRMD3,
BRWD1, SLC9A7, SAR1A, SP3, MMP15, GGTA1P, AGFG1, SLC15A4, RDH10, SP4, POU4F2, FOXJ3, TBX18, SLC9A1, DDOST, PANX1, NOLC1, CHRNB2, FEZF1, MIR2116, MAIP1, PARP14, SCARNA13, MAP3K14, GTF2H1,
IGDCC3, DRG1, KLHL14, TIPE2, LPA, FMC1, HSPA12A, PODXL, MIR4783, SNORD124, TPST2, ZNF77, SLC35B2, ACP2, RRAGD, CPEB3, ANO6, GGPS1, SH2B2, ABCF2, EED, PLEKHG4B, GSTA4, CENATAC, KCTD7,
POLR2J3, MASTL, ECHDC1, SDK2, WDR33, MFSD6, GOLGA2, PNRC1, SLC22A3, LRRC8B, RTL10, PLEKHH3, TBC1D25, ING2, FNDC3B, NPL, MIS18BP1, ANKRD24, TRAPPC9, SETD3, GRIK1, CNFN, SLITRK2, NT5C2, RGS7,
HSPA9, RNPEPL1, FOXG1, ETF1, IQSEC2, LOC93432, PLK3, PPFIA2, MSANTD3, ARPC4, GRM2, DHRS13, TCAF1, COL20A1, GABBR2, LINC01816, IRF4, DNAJC18, RTN4R, FBXL13, P2RX4, FNTA, IQUB, PPARG, SNORA5A,
SREK1, TENT5A, NUAK1, DDI2, BIRC3, XRCC3, DOCK3, PIGO, DGKH, COX19, NID2, ZFYVE1, LNX2, NKAIN1, SPOCD1, VTRNA2-1, MIR4651, MST1P2, CENPS, L3MBTL4, GMEB1, UBLCP1, SNORD83A, TMEM42, FTSJ3,
KIF26A, CD1D, ARHGAP22, SETD9, DNM1, ANKRD34C, EPCAM, BCKDHB, THEM6, ZNF841, PHLDA3, AZU1, OSBPL1A, ATP5F1E, ROBO2, MIR4781, PRPF3, TMEM178A, C1QTNF8, ATXN7L3, CHUK, STAMBP, PTBP3, FER, MLLT3,
RSRC2, PLEKHH2, ZC3H12A, HECTD2, DDIT4, MAT2A, USP53, PRSS33, CLDN15, MIR1257, NOA1, HNRNPL, RBM47, MIR542, MPPE1, SNORD38B, MCAT, SPDYE7P, AADAT, PPM1K, PEX26, BMP1, CRYGN, MSRB2, TPI1,
SNORA56, ZC3H13, MOB3B, RPL4, PMM1, OXR1, MARCHF4, HNRNPH1, TMEM222, PTGDR, BTBD19, EDC4, PRCC, RNF181, SLC5A8, TMEM132E-DT, COMMD1, GSTCD
